increased brain zinc level
Mus musculus, Mouse Genome Informatics, Mammalian Phenotype annotations of single-gene genotypes

increase in the amount of zinc present in the brain tissue

Identifier: MP:0009618
Parent terms: is a abnormal brain zinc level; is a increased zinc level

Genes whose perturbation gives this phenotype (1):
- Atp7b (ATPase, copper transporting, beta polypeptide): Atp7b<tx>/Atp7b<tx> PMID:8040371
